Organism: Homo sapiens
Source: DISEASES (Jensen lab), knowledge channel; confidence from 1 to 5

Genes annotated directly: confidence 5, MedlinePlus (7):
ANGPT1, PLG, MYOF, F12, SERPING1, KNG1, HS3ST6

Further genes annotated to more specific terms (1):
ADGRE2

Term: angioedema
A skin disease characterized by one or more areas of well-demarcated, non-pitting edema of deep subcutaneous tissues.
Identifier: DOID:1558
Synonyms: angioedemas; angioneurotic edema; angioneurotic edemas; angioneurotic oedema; Giant Urticaria; giant urticarias
Parent terms: is a vascular skin disease
Child terms with annotated genes: hereditary angioedema (7); vibratory urticaria (1)
